microRNA: mmu-miR-302a-5p
Species: Mus musculus
Database: DIANA-TarBase v9

Targets supported by HITS-CLIP (2):
- Dnmbp (dynamin binding protein)
- Sub1 (SUB1 homolog, transcriptional regulator)
